# vesicle uncoating

Organism: Gallus gallus
Source: Gene Ontology annotations
Aspect: biological process
Evidence codes: IEA electronic annotation

The disaggregation of a vesicle coat into its constituent components, resulting in removal of the protein coat from a transport vesicle. Uncoating occurs after vesicle budding and can be coupled to vesicle docking and fusion with the target membrane.

Genes annotated directly (2):
- VPS4A (vacuolar protein sorting 4 homolog A): involved in, IEA
- SH3GL1 (SH3 domain containing GRB2 like 1, endophilin A2): involved in, IEA

Further genes annotated to more specific terms (3):
- GAK (cyclin G associated kinase)
- DNAJC6 (DnaJ heat shock protein family (Hsp40) member C6)
- HSPA8 (heat shock protein family A (Hsp70) member 8)

Identifier: GO:0072319
Synonyms: vesicle coat disassembly
Parent terms: is a protein-containing complex disassembly; part of vesicle-mediated transport
Child terms with annotated genes: clathrin coat disassembly (3)
